# GO0008409 5 3 exonuclease activity

Organism: Homo sapiens
Source: miEAA, miRWalk GO mature

microRNAs (25):
hsa-let-7b-5p, hsa-miR-1-3p, hsa-miR-10a-5p, hsa-miR-1229-3p, hsa-miR-183-5p, hsa-miR-186-5p, hsa-miR-192-5p, hsa-miR-193b-3p, hsa-miR-215-5p, hsa-miR-24-3p, hsa-miR-30a-5p, hsa-miR-30e-5p, hsa-miR-320a-3p, hsa-miR-320b, hsa-miR-324-3p, hsa-miR-331-3p, hsa-miR-335-5p, hsa-miR-34a-5p, hsa-miR-375-3p, hsa-miR-378a-3p, hsa-miR-484, hsa-miR-708-5p, hsa-miR-760, hsa-miR-9-5p, hsa-miR-940
